Organism: Rattus norvegicus
Source: Rat Genome Database disease ontology annotations
Evidence codes: ISO sequence orthology

Genes annotated directly (1):
- Cyb5a (cytochrome b5 type A): ISO from CTD; ISO from OMIM; ISO from ClinVar PMID:22170710

Disease: methemoglobinemia and ambiguous genitalia
A disorder of sexual development characterized by severely reduced 17,20-lyase activity of CYP17A1, sex steroid deficiency with no deficiency in glucocorticoid and mineralocorticoid reserves, absent or disturbed pubertal development, and mild to severe methemoglobinemia that has material basis in homozygous or compound heterozygous mutation in the CYB5A gene on chromosome 18q22.3.
Identifier: DOID:0112316
Synonyms: CYB5A-related condition; METAG; methemoglobinemia due to deficiency of cytochrome B5; methemoglobinemia type IV; pure isolated 17,20-lyase deficiency
Parent terms: is a autosomal recessive disease; is a methemoglobinemia; is a disorder of sexual development
